# nitrite reductase (NO-forming) activity

Organism: Macaca mulatta
Source: Gene Ontology annotations
Aspect: molecular function
Evidence codes: IEA electronic annotation

Catalysis of the reaction: nitric oxide + Fe(III)-[cytochrome c] + H2O = Fe(II)-[cytochrome c] + nitrite + 2 H+.

Genes annotated directly (2):
- CYB5B (cytochrome b5 type B): contributes to, IEA
- CYB5R3 (cytochrome b5 reductase 3): contributes to, IEA

Identifier: GO:0050421
Synonyms: NO-forming nitrite reductase (cytochrome) activity; NO-forming nitrite reductase activity
Parent terms: is a oxidoreductase activity, acting on other nitrogenous compounds as donors, cytochrome as acceptor; is a nitrite reductase activity
